tyramine receptor activity
Caenorhabditis elegans, Gene Ontology annotations

Combining with the biogenic amine tyramine to initiate a change in cell activity. Tyramine is a sympathomimetic amine derived from tyrosine with an action resembling that of epinephrine.

Identifier: GO:0008226
Parent terms: is a G protein-coupled amine receptor activity
Aspect: molecular function
Evidence codes: IDA direct assay

Genes annotated directly (1):
- ser-2 (G-protein coupled receptors family 1 profile domain-containing protein;Tyramine receptor Ser-2): enables, IDA PMID:12354282
